Organism: Schizosaccharomyces pombe
Source: Gene Ontology annotations
Aspect: cellular component
Evidence codes: IBA biological aspect of ancestor; IEA electronic annotation

Genes annotated directly (2):
- trm6 (translation initiation factor eIF-3 gamma subunit Gcd10): part of, IEA; IBA
- trm61: part of, IEA; IBA

GO term: tRNA (m1A) methyltransferase complex
A protein complex involved in the catalysis of the formation of the modified nucleotide 1-methyladenosine (m1A) in tRNA. In yeast, it is a heterotetramer of two subunits, Gcd10p and Gcd14p, while in bacteria and archaea it is a homotetramer.
Identifier: GO:0031515
Parent terms: is a tRNA methyltransferase complex
